Organism: Homo sapiens
Source: ChEA3 tissue library, lung
Content: genes co-expressed with the factor in samples of this tissue

Co-expressed genes (300):
ZNF528, GTF3C4, ZNF732, RP11-478C6.6, ZNF833P, BNIP3P24, ZNF354C, ZNF300, ZNF730, ABCA11P, ZNF135, ZNF544, ZNF525, ZNF560, ZNF676, ZNF229, ZNF736, TEX15, ZNF776, ZNF84, ZNF702P, ZNF841, AACSP1, UBA6, ZNF43,
SNRNP48, PCDHA1, ZNF606, EFNB3, ZNF727, SPIN1, ZNF286A, ADGRA3, ZFP37, MEX3A, ZNF137P, OR13Z1P, CCDC14, PCDHB15, ZIK1, FIGN, RFC1, SLC25A36P1, PLK5, ZNF221, RP11-21I4.2, NREP, ERI2, SHOC1, IL17RD,
FOXRED2, SMC1B, KIAA1143, PCDHB2, ZNF608, ZNF510, ZNF391, SERBP1, DHX9, ANLN, ZKSCAN1, BNIP3P22, CBX5, FUBP1, CENPI, ZNF134, ZNF532, OR13Z2P, CT45A8, ZNF772, VN2R19P, ALKBH8, TIMM9P2, FAT4, PCGF3,
PKP4, TIGD7, RPS7, DHX15, RASAL2, ZNF610, TFAM, ZNF680, ZNF709, CTD-2245F17.3, CHD8, ZNF148, U2SURP, TMED8, MGA, SLC30A9, RP11-6J24.3, KIF15, ZNF454, ZMYM3, SF3B3, CENPE, MTA2, ZZZ3, GUF1,
SEPHS1, ZNF93, DCAF16, RP11-488L18.6, RP11-344E13.1, XPO1, DHRS2, ZNF625, FREM1, ZNF551, CT45A9, ZNF845, NONO, TP53BP1, MEIOB, ZNF417, ZNF28, ERBIN, ZNF726, SMC4, GPRASP3, PCDHA2, UBR5, HNRNPA1, GBX1,
VN1R85P, RP11-20I20.1, STK35, PCDHA7, RPS3A, IMPDH2, EIF3E, NSD2, ZNF880, RP11-21I4.3, PALS1, RP11-478C6.5, PLK4, HCAR1, PCDHB12, CENPF, OR2H2, SMARCC1, CTD-2331H12.5, AC018892.3, MAD2L1, CTD-2561J22.2, SLC10A5, CILP2, RIMBP3C,
ADAMTS6, SULT1E1, MATR3, ZNF518B, RHOBTB3, ZNF763, MSL1, RPL6, RASGEF1C, ZNF304, SLF2, MTCO2P32, TTK, RACGAP1, CSH2, NFRKB, CT83, RNASEH1P1, DHX40, PCDHGA2, GTF2I, TDRD9, PCDHGA11, PLPPR4, RPL7A,
XAGE1B, PCDHB14, DYNC2H1, TCAM1P, PCDHGB1, ZNF45, PCDHA3, NUP188, LLGL1, CCT3, KRT18P37, FER1L4, VN1R81P, COPS2, VCAN, ZNF318, PRR14L, ZNF678, ZNF681, CDK6, ZNF611, EEF1G, ZNF112, AL137860.1, SRSF1,
AC119403.1, ZNF724, CEP295, NUF2, PGM2, KLHL23, RBFOX2, PCDH7, AADAT, HSPD1P11, NCAPG, NOTCH2, FIGNL1, SMAD5, UBQLN4, ZNF85, STIL, RPL39P36, CTD-2331H12.8, RASA1, MYLK2, PRR11, KCNIP4, RPL7L1, ZNF107,
ZSCAN23, PIMREG, FDPSP8, NUP205, RALGPS2, H2AZP3, HS2ST1, MIB1, CAMSAP1, XRCC5, MMP16, PEG3, TOP2B, NUDT21, CTXND1, NBPF8, RUMY3, LYARP1, TOPBP1, RP11-1217F2.22, TLK2, FRYL, RP11-758M4.3, ATP5MGP4, ADGRB3,
MTRNR2L9, RP11-508N12.3, ZNF677, RPL26, RP11-611L7.2, ERVV-2, PLEKHG4, NKAPD1, ZNF607, CYCSP12, PCNX4, BNIP3P9, PURB, RBM12B, LYPD6, DEPDC1, TET1, DSCR8, IARS1, BTBD7, GCNA, CH17-140K24.5, PPP4R2, SMARCA5, ZKSCAN8,
RUMY4, AC009237.11, ZNF660, ZNF347, BNIP3P39, TCAF1, TUBB, ERVV-1, CBX2, RP11-210N13.1, RP11-488C13.1, TRMT5, SKA2, PTPRD, MTX3, RCC2, GPSM2, CRISPLD1, TESMIN, ZNF559-ZNF177, SUPT16H, LY6K, MEOX2, ZNF431, ZNF343

Transcription factor: ZNF418 (zinc finger protein 418)
